Organism: Homo sapiens
Source: UniBind robust binding sites (part 5 of 5)
Method: ChIP-seq peaks with a well-placed motif match, within 1000 bases of a transcription start site; from most of the collection's experiments

Genes with a site, most supported first, continued:
TXNRD3, NUP210P1, PLXNA1, AC133681.1, LINC01471, ENSG00000282975, TPRA1, ABTB1, RNU2-37P, RUVBL1-AS1, EEFSEC, RUVBL1, ENSG00000244300, LINC01565, EFCC1, ENSG00000288996, AC108673.3, ENSG00000289351, RPL32P3, EFCAB12, TMCC1, TRH, FAM86HP, MRPL3, LOC105374114,
CPNE4, RPL7P16, DNAJC13, TOPBP1, ENSG00000291042, RYK, ENSG00000214289, AMOTL2, SDHBP1, PPP2R3A, PCCB, STAG1, STAG1-DT, SLC35G2, NCK1-DT, SOX14, FAIM, SLC25A36, AC117383.1, RASA2-IT1, LRRC78P, ENSG00000279147, ATR, ENSG00000239641, PAQR9-AS1,
U2SURP, U2SURP-AS1, DIPK2A, ENSG00000279320, GYG1, KIAA1328P1, PLCH1, MISO1, GMPS, AC104472.5, KCNAB1, SSR3, LEKR1, LINC00880, CCNL1, LXN, GPR79P, TRIM59, TRIM59-IFT80, PPM1L, ENSG00000260572, SPTSSB, LINC02023, MECOM, LINC02068,
NCEH1, AC108667.2, ECT2, ZMAT3, MFN1, NDUFB5, MRPL47, ENSG00000288698, TTC14, FXR1, SOX2, ENSG00000289435, AC021055.1, AC083801.2, YEATS2, ABCC5, MIR1224, ALG3, EEF1AKMT4, EEF1AKMT4-ECE2, PSMD2, EIF4G1, FAM131A, POLR2H, CHRD,
EPHB3, MAP3K13, SENP2, MIR548AQ, DNAJB11, TBCCD1, FETUB, ENSG00000197099, ENSG00000226652, SNORD2, AC112907.3, SNORA63, SNORA4, RFC4, RTP1, BCL6-AS1, ENSG00000290021, LPP-AS2, TPRG1, ENSG00000234076, P3H2, P3H2-AS1, MB21D2, LINC02028, AC080129.1,
ENSG00000232874, ENSG00000225742, ENSG00000214145, GP5, ATP13A3, ENSG00000233058, ENSG00000232873, AC046143.2, LINC01972, LINC01968, XXYLT1-AS1, XXYLT1-AS2, RN7SL36P, LOC124909475, XXYLT1, MIR6829, ENSG00000224614, ENSG00000289747, SLC51A, PCYT1A, TM4SF19, ENSG00000273331, NAA50P2, FBXO45, WDR53,
AC092933.2, PIGX, CEP19, NCBP2-AS1, MELTF-AS1, ZNF141, ENSG00000251535, AC079140.6, ZNF721, ABCA11P, PIGG, ATP5ME, MYL5, AC139887.4, AC139887.1, ENSG00000289983, DGKQ, ENSG00000273179, SPON2, UVSSA, AC078852.2, MIR943, NICOL1, MIR4800, RNF4,
FAM193A, SH3BP2, AL121750.1, HTT, HGFAC, DOK7, ENSG00000284727, ENSG00000290888, STX18, STX18-AS1, RN7SKP275, EVC2, CRMP1, MAN2B2, S100P, ENSG00000287331, SORCS2, AFAP1-AS1, AFAP1, SH3TC1, RNA5SP152, CPZ, FAM86KP, ENSG00000284648, SLC2A9,
WDR1, RNA5SP155, ENSG00000289865, ENSG00000250573, ZNF518B, AC025539.1, ENSG00000199420, CC2D2A, FGFBP1, TAPT1, TAPT1-AS1, MED28, MED28-DT, FAM184B, ENSG00000289849, ENSG00000248444, AC105290.1, AC024132.1, AC097480.1, ENSG00000286596, ARAP2, ARAP2-AS1, DTHD1, PGM2, KLF3,
ENSG00000231160, TLR10, RNA5SP159, ENSG00000205794, RNU6-1112P, AC095057.2, RPL37P14, MIR4802, TMEM33, ENSG00000249771, SLC30A9, GUF1, GNPDA2, GABRA2, ENSG00000249330, GABRA4, GABRB1, ATP10D, ENSG00000286294, NFXL1, NIPAL1, CNGA1, OCIAD1, DCUN1D4, SNORA26,
ERVMER34-1, LOC107986281, SCFD2, FIP1L1, ENSG00000282278, SRD5A3, ENSG00000288695, ENSG00000273257, HOPX, SPINK2, POLR2B, NOA1, ENSG00000205682, ENSG00000270228, TMPRSS11F, JCHAIN, RUFY3, RNU6-784P, AC009570.1, DCK, SLC4A4, CXCL8, ENSG00000249051, CXCL6, PPBPP1,
PF4, CXCL3, PPBPP2, CXCL2, ENSG00000289241, EREG, RCHY1, THAP6, SDAD1, FAM47E, FAM47E-STBD1, SEPTIN11, ENSG00000289586, CNOT6L, ENSG00000248117, LOC101928893, BMP2K, BMP2K-DT, PRDM8, PRKG2, PRKG2-AS1, LOC124900890, ENSG00000250325, SCD5, LIN54,
HPSE, GPAT3, NKX6-1, ARHGAP24, KLHL8, SCPPPQ1, HERC5, ENSG00000249755, HERC3, TIGD2, LOC105377329, SNCA, SNCA-AS1, AC108067.1, STPG2, TSPAN5, ENSG00000260641, ENSG00000251437, METAP1, AC019131.2, ENSG00000249065, MTTP, TRMT10A, DAPP1, LAMTOR3,
PPP3CA, PPP3CA-DT, BANK1, RN7SL728P, NFKB1, RPL21P49, UBE2D3, ENSG00000246560, SLC9B2, AC004053.1, AC004069.1, ARHGEF38, ENSG00000250522, CYP2U1, CYP2U1-AS1, LEF1, CASP6, GAR1, GAR1-DT, RNU6-205P, RPL36AP23, AP1AR, ENSG00000260526, ENSG00000250500, ANK2,
PRSS12, GTF2IP12, ENSG00000291203, PRDM5, ENSG00000273007, AFG2A, NUDT6, LOC124900774, TECRP2, SLC25A31, PLK4, MFSD8, ABHD18, LOC101927259, AC096763.1, ENSG00000280352, SLC7A11, SCOC, RPL14P3, RNF150, IL15, INPP4B, GAB1, HHIP-AS1, ANAPC10,
SMAD1, ENSG00000151611, AC097372.1, PRMT9, ENSG00000287292, ENSG00000250350, ENSG00000251455, RNU6-1196P, TMEM131L, SFRP2, DCHS2, ENSG00000287770, GUCY1B1, AC096736.2, LINC02272, C4orf46, ETFDH, TLL1, PALLD, ENSG00000289249, ENSG00000290017, HMGB2, ENSG00000288728, VEGFC, ENSG00000177822,
AC108142.1, AC114798.1, WWC2, WWC2-AS2, CDKN2AIP, STOX2, AC074194.1, LINC02363, ENSG00000249096, AC099343.2, AC099343.4, ENSG00000271538, CASP3, ACSL1, ENSG00000286256, MIR3945HG, MIR3945, LINC01093, CFAP97, ANKRD37, UFSP2, CFAP96, CCDC110, ENSG00000249679, SORBS2,
FAM149A, CYP4V2, FLJ38576, MTNR1A, ENSG00000272297, FAT1, ZFP42, LRRC14B, SDHA, CCDC127, ENSG00000286001, ENSG00000248925, PDCD6, PDCD6-AHRR, AHRR, ENSG00000250645, ENSG00000225138, BRD9, TRIP13, AC122719.3, ENSG00000279908, MIR6075, AC091849.2, ENSG00000271119, ENSG00000291055,
ENSG00000288549, AC025183.3, IRX4, ENSG00000249116, LOC124901165, ENSG00000186493, ENSG00000259603, AC106799.1, MED10, ENSG00000287031, UBE2QL1, LINC01018, LINC02236, MTRR, FASTKD3, ENSG00000279635, ENSG00000271980, CMBL, LINC01513, ENSG00000279450, DNAH5, OTULIN, OTULIN-DT, ANKH, MYO10,
RNA5SP180, LINC02111, AC008825.1, ENSG00000259786, ENSG00000270495, PDZD2, SUB1, ENSG00000249360, DNAJC21, PRLR, RANBP3L, NUP155, GDNF, EGFLAM-AS4, ENSG00000249071, EGFLAM-AS5, OSMR, ENSG00000249740, PTGER4, ENSG00000289540, PLCXD3, OXCT1, ENSG00000248668, RIMOC1, PRELID3BP5,
MRPS30, MRPS30-DT, EMB, PARP8, ENSG00000289056, MOCS2, MOCS2-DT, SNX18, ENSG00000280159, ESM1, SLC38A9, ANKRD55-AS1, ENSG00000248727, MAP3K1, GPBP1, LOC101928505, ENSG00000240412, DEPDC1B, ENSG00000287434, SMIM15, ENSG00000251279, LOC105378998, KIF2A, RNF180, TRIM23,
TRAPPC13, SHLD3, NLN, SGTB, ENSG00000248846, MAST4, ENSG00000229666, EEF1B2P2, PIK3R1, ENSG00000248884, SLC30A5, MARVELD2, OCLN, MCCC2, RN7SL153P, AC063979.2, ENSG00000249085, LOC340090, ENSG00000249743, ENSG00000249293, ENSG00000248942, LINC01333, ENC1, AC116337.4, ENSG00000196390,
GCNT4, ANKRD31, ENSG00000242198, ANKDD1B, POC5, IQGAP2, F2RL1, ENSG00000289924, SNORA47, ZBED3, ZBED3-AS1, ARSB, DMGDH, BHMT2, BHMT, TENT2, THBS4, FAM151B, FAM151B-DT, ANKRD34B, RASGRF2, ENSG00000251450, RN7SKP295, EDIL3, EDIL3-DT,
TMEM161B, TMEM161B-DT, CETN3, CETN3-AS1, MBLAC2, LYSMD3, AC093281.2, AC123595.2, LUCAT1, ENSG00000225165, ELL2, RGMB, RGMB-AS1, AC008522.1, LOC100289230, ENSG00000251204, LINC01950, FBXL17, ENSG00000286503, ENSG00000248867, MAN2A1, TMEM232, ENSG00000288965, STARD4, STARD4-AS1,
NREP, APC, ENSG00000258864, MCC, TRIM36, LOC105379130, TMED7, TMED7-TICAM2, CDO1, COMMD10, ENSG00000271918, LOC124900192, SNX24, GRAMD2B, LMNB1, MARCHF3, AC011416.3, ISOC1, CHSY3, HSPA8P4, ENSG00000286676, ACSL6, ENSG00000281938, CSF2, P4HA2,
SLC22A5, MIR3936HG, ENSG00000197536, ENSG00000283782, LINC02863, IRF1, RAD50, ENSG00000230612, SOWAHA, SHROOM1, AC010307.3, TCF7, AC005355.1, ENSG00000280420, SEC24A, SAR1B, C5orf24, PCBD2, ENSG00000279799, CATSPER3, PITX1-AS1, AC008406.1, MACROH2A1, CXCL14, SLC25A48,
AC034206.1, TRPC7-AS1, HNRNPA0, EGR1, ENSG00000289267, ENSG00000289155, SNORD63, CTNNA1, CTNNA1-AS1, SIL1, RNU6-572P, ENSG00000280987, SNHG4, SNORA74A, RNA5SP195, PROB1, PSD2, NRG2, HBEGF, CD14, TMCO6, ENSG00000288892, AC005618.3, PCDHGB6, RN7SL68P,
DIAPH1, ENSG00000228737, RELL2, HDAC3, ARAP3, AC005753.1, AC005753.3, DELE1, PCDH12, GNPDA1, NDFIP1, FGF1, YIPF5, KCTD16, RPL35AP17, ENSG00000239602, LARS1, SPINK7, ADRB2, ABLIM3, GRPEL2, ENSG00000285736, RNU6-588P, CDX1, SLC6A7,
CAMK2A, ENSG00000253852, SYNPO, SYNPO-AS2, ZNF300, TNIP1, AC011337.1, G3BP1, ATOX1, LARP1, MRPL22, ENSG00000253798, ENSG00000290601, LSM11, RNF145, AC134043.2, UBLCP1, ENSG00000288764, ADRA1B, TTC1, FABP6, C1QTNF2, ZBED8, ATP10B, AC011363.1,
LINC02159, HMMR, NUDCD2, ENSG00000253978, PANK3, ENSG00000253858, ENSG00000275038, NPM1, MIR3912, SMIM23, FBXW11, ENSG00000288799, SH3PXD2B, ENSG00000253445, DUSP1, LOC105377730, ENSG00000289170, ENSG00000290019, ERGIC1, CREBRF, NKX2-5, BOD1, DRD1, ENSG00000270839, HRH2,
ARL10, RNF44, RN7SL684P, GPRIN1, NSD1, MXD3, LMAN2, RGS14, SLC34A1, GRK6, PRR7, DBN1, ENSG00000279821, FAM193B, ENSG00000272459, B4GALT7, AC139795.2, ENSG00000246596, ENSG00000290968, AC106795.3, PHYKPL, ENSG00000290043, HNRNPH1, CBY3, MGAT4B,
MRNIP, MRNIP-DT, MAPK9, MAPK9-DT, CNOT6, FLT4, ZFP62, LINC01962, ENSG00000250222, ENSG00000250900, SNORD96A, SNORD95, RACK1, ENSG00000233937, TRIM52, ENSG00000248275, DUSP22, ENSG00000287265, AL033381.3, FOXQ1, RN7SL352P, FOXC1, GMDS, GMDS-DT, SERPINB1,
ENSG00000230438, ENSG00000232999, SERPINB6, NQO2-AS1, ENSG00000272277, BPHL, AL445309.1, ENSG00000270504, FAM50B, FAM217A, TEX56P, ENSG00000260239, CDYL, RPP40, LYRM4-AS1, AL359643.2, FARS2, LYRM4, AL031123.2, LOC105374901, AL031123.5, AL136361.1, AL139095.5, ENSG00000238221, SSR1,
ENSG00000219993, ENSG00000285219, TFAP2A, MIR5689, GCNT2, PAK1IP1, C6orf52, TMEM14B, TMEM14B-DT, ENSG00000272162, GCM2, ENSG00000235051, ELOVL2, ELOVL2-AS1, PAGE4P1, PHACTR1, ENSG00000145979, ENSG00000289257, NOL7, ENSG00000261071, ENSG00000285639, AL353152.2, ENSG00000234261, JARID2, JARID2-AS1,
5S_rRNA, MYLIP, ENSG00000229931, ENSG00000289863, NHLRC1, TPMT, KDM1B, DEK, ENSG00000289097, RNU6-263P, LNC-LBCS, ENSG00000227803, SOX4, AL512380.2, NRSN1, RNU6-391P, MRS2, C6orf62, ENSG00000288851, GMNN, ENSG00000217805, H4C2, H2AC4, ENSG00000234816, H2BC3,
HFE, H4C3, H1-4, ENSG00000291338, H2BC8, H2AC8, H1-3, BTN3A1, LINC00240, ENSG00000287966, MIR3143, CD83P1, LOC100131289, H3C10, ENSG00000226314, ENSG00000286819, Z98745.2, ENSG00000287279, ENSG00000225173, TRIM27, HLA-L, TRIM39, HCG18, ENSG00000270604, C6orf136,
HCG27, AL662844.4, MICB, MICB-DT, NFKBIL1, ATP6V1G2, ATP6V1G2-DDX39B, DDAH2, NEU1, ZBTB12, LINC03219, ENSG00000289559, KIFC1, ENSG00000204188, ITPR3, LEMD2, GRM4, HMGA1, ENSG00000288879, SMIM29, SMIM29-AS1, SNRPC, ENSG00000227154, MIR7111, LINC03135,
ENSG00000218749, ARMC12, ENSG00000232909, ENSG00000220734, CLPSL2, BRPF3, ENSG00000246982, PNPLA1, ETV7, ENSG00000224666, SRSF3, PANDAR, AL122034.1, PI16, MTCH1, FGD2, PIM1, MIR4462, MDGA1, RN7SL285P, DNAH8, ENSG00000236355, GLP1R, KCNK17, MOCS1,
TUBBP9, TSPO2, NCR2, MDFI, AL365205.4, CCND3, TAF8, CIMIP3, GUCA1ANB-GUCA1A, ENSG00000289216, TRERF1, PRPH2, RPL7L1, PEX39, DNPH1, ENSG00000219222, DLK2, TJAP1, XPO5, POLH, MRPS18A, VEGFA, LINC01512, CAPN11, HSP90AB1,
MIR4647, DRC5, CD2AP, ENSG00000270761, OPN5, ENSG00000278736, CENPQ, MMUT, C6orf141, EFHC1, RN7SK, GCLC, KILH, LINC01564, LRRC1-DT, AL033384.2, TINAG, ENSG00000216347, SACK1B, KHDRBS2, B3GAT2, LINC00472, LOC100422453, KHDC1, KHDC1-AS1,
ENSG00000243501, ENSG00000290002, CGAS, MTO1, COL12A1, RNU6-1338P, LCAL1, AL359715.1, ENSG00000279022, TENT5A, LINC02542, UBE3D, ME1, ENSG00000230852, NT5E, SNX14, ZNF292, SLC35A1, AKIRIN2, SPACA1, AL136096.1, CNR1, UBE2J1, MANEA, MANEA-DT,
FUT9, FUT9-DT, HACE1, RPL35P3, CD24, PDSS2, SCML4, RPL3P7, OSTM1, NR2E1, SNX3, ENSG00000286562, ARMC2, ENSG00000219700, CD164, AL359711.2, ZBTB24, ZBTB24-DT, GPR6, SLC22A16, ENSG00000213150, ENSG00000217041, SLC16A10, TRAF3IP2, FYN,
FYN-DT, FEM1AP3, LINC02541, ENSG00000219758, LINC02534, TSPYL1, CALHM6, CALHM4, RFX6, AL132671.1, TBC1D32, PKIB, NCOA7, TRMT11, RNF146, ENSG00000226149, ARHGAP18, TMEM244, SAMD3, MED23, ENPP3, STX7, VNN1, VNN3P, SLC18B1,
SNORA33, SNORD100, HMGB1P13, EYA4, ENSG00000216753, LINC01010, MYB, AHI1, AHI1-DT, BCLAF1, LOC124901408, PEX7, IL20RA, IFNGR1, OLIG3, ENSG00000230533, TNFAIP3, AL591468.2, PERP, NHSL1, CCDC28A, CCDC28A-AS1, ABRACL, TXLNB, HIVEP2,
ENSG00000229017, AIG1, ENSG00000229036, LTV1, LOC100131041, SF3B5, STX11, AL024474.2, AL138916.1, STXBP5-AS1, UST, PPIL4, GINM1, LATS1, LOC645967, LRP11, RAET1K, ULBP3, ZBTB2, ESR1, ENSG00000220745, FBXO5, AL080276.2, RGS17, ENSG00000288520,
SCAF8, ARID1B, TMEM242, ZDHHC14, AL117344.2, CACYBPP3, EZR-AS1, AL627422.2, LOC124901449, SOD2, ACAT2, SOD2-OT1, MAS1, IGF2R, SLC22A1, ENSG00000287656, ENSG00000276960, AL109933.5, LOC102724087, MAP3K4, MAP3K4-AS1, AGPAT4, C6orf118, LOC101929297, MPC1,
RAMACL, RPS6KA2, RNASET2, ENSG00000249141, ENSG00000146521, AL009178.3, AL109924.4, ENSG00000223485, BX322234.2, WDR27, C6orf120, ENSG00000285733, ERMARD, DYNLT2, AL596442.4, LOC102724511, LOC105378153, ENSG00000288959, AL596442.2, ENSG00000227508, PSMB1, LINC03014, LINC03015, FAM20C, LOC116435278,
AC188617.2, AC147651.3, PDGFA, ENSG00000273151, COX19, CYP2W1, GPR146, ENSG00000224079, AC091729.2, GPER1, CHLSN, ZFAND2A-DT, INTS1, PSMG3, PSMG3-AS1, LOC105375303, AC074389.3, ENSG00000205971, ELFN1-AS1, MRM2, NUDT1, ENSG00000230914, CHST12, MIR4648, TTYH3,
ENSG00000288792, AMZ1, GNA12, CARD11-AS1, RN7SKP130, SDK1, SDK1-AS1, FOXK1, MIR4656, RNF216P1, RBAKDN, LINC02983, ENSG00000273084, AC006483.2, RNF216, RNU6-218P, FAM220A, SMIM10L3, DAGLB, KDELR2, ZDHHC4, INTS15, LOC124901582, ZNF12, MIOS,
ENSG00000272894, RPA3, UMAD1, ENSG00000283549, GLCCI1, AC007029.1, TMEM106B, VWDE, SCIN, LOC124900237, AC005014.2, AC073333.1, AGR2, SNX13, ENSG00000279048, POLR1F, MACC1, GIRGL, LOC101927769, ENSG00000285592, CDCA7L, AC002480.2, NUP42, GPNMB, ENSG00000232627,
STK31, GSDME, SNX10, SKAP2, HOXA4, HOXA-AS3, HOXA7, AC004080.4, HOXA9, HOXA10-AS, MIR196B, ENSG00000277553, CPVL, PRR15, ENSG00000223813, TMSB4XP3, ENSG00000225264, DPY19L2P3, PLEKHA8, MTURN, LOC105375216, AC007036.2, ZNRF2, ENSG00000235859, GGCT,
ENSG00000196295, ENSG00000281039, GARS1, CRHR2, ADCYAP1R1, SNX2P2, AVL9, NT5C3A, HERPUD2, HERPUD2-AS1, ANLN, ELMO1, SFRP4, VPS41, ENSG00000175741, INHBA-AS1, ENSG00000290065, C7orf25, HECW1, AC005537.1, MIR3943, LUARIS, COA1, MRPS24, URGCP,
URGCP-MRPS24, DBNL, ENSG00000288746, POLM, AEBP1, ENSG00000279853, AC013436.1, AC004847.1, SNHG15, SNORA5B, SNORA5C, SNORA5A, SYSRN, ENSG00000242552, UPP1, ABCA13, VWC2, ZPBP, ENSG00000287521, FIGNL1, ENSG00000290114, DDC-AS1, VOPP1, AC099681.2, ZNF713,
ENSG00000249773, ZNF138, ENSG00000239985, CCT6A3P, ENSG00000289108, CCT6P1, LINC03006, CCT6A2P, VKORC1L1, GUSB, RNU6-313P, KCTD7, ENSG00000284461, ENSG00000291153, PMS2P4, GALNT17, FZD9, STX1A, CLDN4, METTL27, ELN-AS1, LIMK1, EIF4H, LAT2, RFC2,
RCC1L, PMS2P3, HIP1, POR, TMEM120A, HSPB1, ZP3, ENSG00000273341, ENSG00000237620, PTPN12, GNAI1, CACNA2D1, SEMA3A, SEMA3D, CROT, TP53TG1, ENSG00000276185, ADAM22, FAM237B, CDK14, AC002458.1, LRRD1, ENSG00000278819, AC000065.2, CDK6,
TFPI2, ENSG00000234695, GNGT1, BET1, COL1A2-AS1, COL1A2, CASD1, SGCE, PEG10, SLC25A13, CCZ1P-OR7E38P, BHLHA15, BRI3, TMEM130, KPNA7, ARPC1A, ENSG00000284292, LOC105375421, ARPC1B, ZNF394, ZBED8L, ZNF3, MBLAC1, AC073842.2, GAL3ST4,
STAG3, GPC2, PMS2P1, ENSG00000272752, ENSG00000290682, ENSG00000225807, RN7SL416P, AGFG2, SAP25, ENSG00000274272, LRCH4, FBXO24, MOSPD3, POP7, SRRT, ACHE, TRIM56, MIR4653, VGF, NAT16, MOGAT3, DGAT2L7P, RPSAP46, SH2B2, MIR4467,
DPY19L2P2, ENSG00000228393, KMT2E, ENSG00000239569, ENSG00000288914, ENSG00000289360, ENSG00000271482, PUS7, ENSG00000243193, HBP1, CBLL1, CBLL1-AS1, LOC124901861, NRCAM, SAMTOR, ENSG00000289630, FOXP2, AC073626.1, MDFIC, TES, ENSG00000279086, CAV2, ENSG00000235945, ENSG00000274606, ENSG00000004866,
MIR6132, MTCYBP6, LOC100421782, CFTR, CTTNBP2, KCND2, ENSG00000233272, FEZF1-AS1, ASB15, WASL, WASL-DT, RNU6-11P, TMEM229A, AC006148.1, GPR37, MIR129-1, PRRT4, IMPDH1, HILPDA, HILPDA-AS1, ENSG00000273184, METTL2B, ENSG00000242588, FLNC, LOC392787,
TSPAN33, NRF1, AC078846.1, LOC105375501, ENSG00000290319, LINC03008, CPA1, LOC101928782, CHCHD3, RNU6-92P, EXOC4, ENSG00000235967, LRGUK, SLC35B4, AKR1B1, BPGM, ENSG00000289175, CNOT4, FAM180A, TRIM24, ST13P17, RNA5SP248, SLC37A3, RAB19, MKRN1,
NDUFB2, DENND11, OR9A4, TRBJ2-1, TRBJ2-2, TRBJ2-2P, TRBJ2-3, TRBJ2-4, TRBJ2-5, TRBJ2-6, TRBJ2-7, TMEM139, RN7SL535P, OR2R1P, RNU6ATAC40P, TPK1, CNTNAP2, EZH2, GHET1, ENSG00000244560, SSPOP, ACTR3C, LRRC61, ENSG00000188707, AC010973.1,
ASIC3, AC010973.2, TMUB1, GBX1, NUB1, ENSG00000239911, XRCC2, AC099552.3, AC099552.5, CNPY1, SHH, LOC389602, AC006357.1, MNX1-AS2, UBE3C, ENSG00000224629, AC004975.2, DNAJB6, PTPRN2, AC004863.1, ERICH1, CLN8, KBTBD11-OT1, KBTBD11, KBTBD11-AS1,
AC019257.2, GS1-24F4.2, XKR5, ENSG00000284620, FAM86B3P, PRAG1, LOC105379224, CLDN23, MFHAS1, ERI1, RP1L1, C8orf74, SOX7-AS1, MTMR9, AF131216.4, TDH-AS1, RNU6-1084P, ENSG00000269954, NEIL2, CTSB, ENSG00000255174, ENSG00000284724, MIR5692A2, DLC1, LOC100421023,
PCM1, AC124242.3, ENSG00000270255, RPL30P9, ATP6V1B2, HR, HRURF, SFTPC, POLR3D, MIR320A, PPP3CC, PDLIM2, PEBP4-AS1, TNFRSF10B, CHILL1, TNFRSF10A, TNFRSF10A-DT, CHMP7, ENSG00000289584, R3HCC1, SLC25A37, STC1, ENSG00000253100, EBF2, PPP2R2A,
BNIP3L, SDAD1P1, EPHX2, CLU, CCDC25, ZNF395, RNU6-178P, AC025871.3, FBXO16, EXTL3-AS1, AC084262.1, ENSG00000280147, SARAF, AC044849.1, DCTN6, DCTN6-DT, TAGLN2P2, RBPMS, GTF2E2, UBXN8, POFUT3, MAK16, TTI2, SNORD13, AF279873.3,
UNC5D, EIF4EBP1, AP006545.1, ADAM9, TM2D2, ADAM32, SFRP1, PLAT, SLC20A2, SMIM19, AC103843.1, CHRNA6, ENSG00000234713, ENSG00000254348, SPIDR, CEBPD, ENSG00000287959, MCM4, PRKDC, ENSG00000289275, LOC101929268, AC022915.3, CLXN, RB1CC1, ENSG00000288818,
AC113194.1, RNU6ATAC32P, SOX17, MOS, CHCHD7, PLAG1, BPNT2, NSMAF, AC022182.1, CLVS1, PDE7A, TRIM55, RRS1, RRS1-DT, ENSG00000285655, MYBL1, VCPIP1, C8orf44-SGK3, ENSG00000245910, MSC, KCNB2, ENSG00000253784, RDH10-AS1, STAU2, ENSG00000244295,
LY96, GDAP1, ENSG00000253919, IL7, ENSG00000285744, HEY1, LINC01607, RPS5P5, ENSG00000254027, FABP12, ENSG00000290914, IMPA1, ZFAND1, RBIS, CA2, ENSG00000253549, PSKH2, LOC105375623, MMP16, ENSG00000253553, NBN, CALB1, RUNX1T1, RBM12B-AS1, PDP1,
MIR378D2HG, MIR378D2, ENSG00000261437, ESRP1, ENSG00000253429, INTS8, TP53INP1, NDUFAF6, MIR3150BHG, MIR3150A, MIR3150B, AC068189.1, PLEKHF2, UQCRB, UQCRB-AS1, TSPYL5, MATN2, POP1, RPL19P14, COX6C, AC105328.1, AP000424.2, ANKRD46, SNX31, ENSG00000253395,
NACA4P, GRHL2, GRHL2-DT, ENSG00000289048, NCALD, MIR5680, ENSG00000250929, LRP12, TMEM74, PKHD1L1, EBAG9, EBAG9UORF, TRPS1, CCN3, DSCC1, COL14A1, TBC1D31, SACK1A, LOC124902101, ENSG00000253258, ENSG00000254388, NTAQ1, AC090753.1, LOC101927588, TMEM65,
TYW2, MRS2P1, SQLE, SQLE-DT, PRNCR1, PCAT2, CASC8, AC104370.1, LOC105375754, CASC11, PVT1, ENSG00000278324, ADCY8, AF228727.1, TMEM71, NDRG1, ENSG00000289405, AC040914.1, FAM135B, KCNK9, ENSG00000280326, ENSG00000253266, ENSG00000254197, PTP4A3, ADGRB1,
SLURP1, LYNX1, LYNX1-SLURP2, LY6D, GPIHBP1, GLI4, MINCR, NAPRT, ENSG00000279605, MAPK15, SCRIB, NRBP2, PLEC, MIR661, PARP10, GRINA, MAF1, TSSK5P, MROH1, MIR7112, SCX, AC233992.1, DGAT1, SCRT1, CATSPERQ,
ENSG00000271698, CPSF1, MIR939, AC233992.3, MIR6893, ENSG00000232600, TONSL, AC084125.1, TMEM276-ZFTRAF1, ENSG00000255182, GPT, SLC33A2, AC084125.4, LRRC24, ZNF251, ZNF34, COMMD5, ZNF16, ENSG00000231808, DOCK8, DOCK8-AS1, LOC124902108, KANK1-AS1, ENSG00000281769, RFX3,
ENSG00000232104, ENSG00000288963, SLC1A1, SPATA6L, MIR101-2, AL158147.1, RLN1, RIC1, INCR1, AL136980.1, ENSG00000237158, RN7SL123P, RPS3AP54, ENSG00000288042, DMAC1, PTPRD, PTPRD-DT, LURAP1L, ENSG00000214121, LOC100130801, TTC39B, SAXO1, AL391834.2, RNU4-26P, FOCAD,
FOCAD-AS1, IFNW1, KLHL9, CDKN2A, CDKN2B, DMRTA1, IFT74, PLAA, RNA5SP280, MOB3B, ENSG00000285103, C9orf72, AL162388.2, RIGI, TZMP1, DNAJA1, ENSG00000270542, ANKRD18B, ENSG00000239392, ENSG00000227383, UBAP1, MYORG, ENSG00000232983, RPP25L, ARID3C,
AL589645.1, ENSG00000279489, FANCG, ATOSB, RUSC2, ENSG00000287287, CIMIP2B, LOC101926948, ARHGEF39, AL133410.1, SPAG8, FAM221B, ENSG00000285645, HRCT1, RNU4-53P, ENSG00000288571, POLR1E, FBXO10, TOMM5, ENSG00000256966, TRMT10B, EXOSC3, ENSG00000180071, ENSG00000237557, BX255923.1,
PGM5P2, RNA5SP283, LINC01410, AL512625.3, LOC124906869, ENSG00000184523, AL512625.2, ENSG00000172014, ANKRD20A5P, ANKRD20A3P, ENSG00000290971, PGM5, PGM5-AS1, TJP2, APBA1, AL162412.1, ENSG00000289159, ENSG00000289163, AL135924.2, ENSG00000236862, LOC100420008, TRPM6, NMRK1, OSTF1, PCSK5,
GCNT1, CEP78, ENSG00000289440, TLE4, RPS2P34, UBQLN1, UBQLN1-AS1, KIF27, QNG1, SLC28A3, GOLM1, CTSL, ENSG00000214888, ENSG00000290882, S1PR3, CKS2, GADD45G, ENSG00000285907, ENSG00000278382, LINC01501, LINC02957, SPTLC1, SNORA84, MIR3651, SUSD3,
NINJ1, WNK2, ENSG00000289031, BARX1, PTPDC1, AL807757.2, MIR23B, MIR3074, MIR27B, MIR24-1, RNA5SP288, ENSG00000158169, AL354861.3, SLC35D2, CDC14B, ENSG00000159712, TRMO, AL499604.1, TRIM14, ENSG00000224001, COL15A1, ENSG00000270412, RN7SL794P, AL359710.1, STX17,
ENSG00000255145, ERP44, INVS, MSANTD3-TMEFF1, TMEFF1, PLPPR1, ALDOB, ENSG00000270982, SLC44A1, FKTN, FKTN-AS1, ENSG00000279609, ENSG00000223615, ENSG00000225531, RAD23B, KLF4, LOC100288416, ACTL7A, MIR3927, PALM2AKAP2, MUSK, ZNF483, UGCG, SUSD1, RPL32P22,
INIP, SLC31A2, FKBP15, SLC31A1, POLE3, C9orf43, PDCD2P1, MIR455, AL138895.1, WHRN, TEX48, PAPPA, ASTN2, BRINP1, FBXW2, B3GALT9, ENSG00000270917, TRAF1, RAB14, AL513122.2, GGTA1, DAB2IP, TTLL11, PDCL, MIR600,
MIR7150, LHX2-AS1, NEK6, PSMB7, ADGRD2, ENSG00000236643, RPL35, ARPC5L, ENSG00000289285, RABEPK, RN7SL30P, AL356309.2, AL161731.1, LRSAM1, RPL12, STXBP1, CFAP157, AK1, ST6GALNAC4, NAIF1, AL360268.1, LCN2, SLC27A4, MIR219A2HG, GLE1,
AL356481.3, DYNC2I2, SET, ZER1, SPOUT1, PHYHD1, DOLPP1, AL158151.2, CRAT, PTPA, AL158151.4, ENSG00000179082, AL353803.5, LINC01503, LOC124900275, AL391056.2, NTMT1, C9orf50, ENSG00000234789, TOR1B, C9orf78, USP20, ENSG00000288956, AL136141.1, GPRACR,
NCS1, QRFP, AIF1L, ENSG00000226987, FAM78A, ENSG00000285287, ENSG00000289000, AL358781.1, PRRT1B, CFAP77, BARHL1, GFI1B, SNORD36A, SNORD36B, SNORD24, SNORD36C, SURF1, SURF2, CACFD1, ADAMTSL2, FAM163B, SARDH, WDR5, ENSG00000273249, LINC02247,
RXRA, MIR4669, AL669970.2, SOCS5P2, PIERCE1, CAMSAP1, ENSG00000238058, TMEM250, LOC107987142, LHX3, ENSG00000279813, CR392000.2, CCDC187, GPSM1, DNLZ, NOTCH1, MIR4673, NALT1, MIR4674, AGPAT2, LCN10, LCN6, MIR6722, LCN15, RABL6,
MIR4292, PHPT1, MAMDC4, EDF1, C8G, LCN12, ENSG00000148362, ENTPD2, AL807752.2, DPP7, GRIN1, TMEM210, ENSG00000261793, TMEM203, NDOR1, RNF229, CYSRT1, RNF224, TUBB4B, CIMIP2A, STPG3-AS1, ENSG00000270259, BX255925.1, BX255925.4, ZMYND19,
EHMT1, ENSG00000255585, MIR602, ENSG00000169093, AKAP17A, GYG2, PRKX, PNPLA4, ENSG00000285679, ANOS1, RNA5SP499, FAM9B, SHROOM2, WWC3, CLCN4, AC003666.1, HCCS, HCCS-DT, EGFL6, RAB9A, GPM6B, GEMIN8, MOSPD2, FANCB, ASB9,
PIR, ENSG00000288680, ZRSR2, ENSG00000289237, RBBP7, REPS2, ENSG00000227873, SCML2, PPEF1, SH3KBP1, KLHL34, PHEX, ACOT9, ZFX, PDK3, GK, DYNLT3, H2AL3, TSPAN7, MID1IP1, AF241728.2, ENSG00000289570, DDX3X, LINC01204, ENSG00000224701,
CHST7, JADE3, RGN, NDUFB11, CDK16, ENSG00000235636, SYN1, UXT, UXT-AS1, ZNF182, SPACA5, SLC38A5, WAS, SUV39H1, AC231533.1, GLOD5, SLC35A2, PIM2, GRIPAP1, TFE3, CCDC120, MAGIX, ENSG00000279422, CCDC22, ENSG00000230216,
AL158055.1, AC233976.1, GPR173, TSPYL2, KANTR, KDM5C, SMC1A, RIBC1, PHF8, MAGED2, KLF8, SPIN3, ZXDB, AMER1, AL356317.2, ZC3H12B, ZC4H2, EDA2R, OPHN1, STARD8, EDA, GDPD2, DLG3, DLG3-AS1, FOXO4,
NLGN3, ZMYM3, NONO, FTX, ENSG00000277922, RPS6KA6, HDX, APOOL, XKRX, ARMCX3, ENSG00000228275, GPRASP2, ARMCX5-GPRASP2, GPRASP3, BEX4, BEX2, LL0XNC01-250H12.3, TCEAL1, MORF4L2, ENSG00000231154, TMSB15B, ENSG00000231728, ENSG00000288597, ZCCHC18, FAM199X,
CLDN2, COL4A5, COL4A6, ENSG00000237863, AMMECR1, PAK3, ALG13, SLC6A14, LONRF3, NKRF, ENSG00000289864, SOWAHD, NKAP, ENSG00000282933, GLUD2, MEMO1P4, APLN, ZDHHC9, ENSG00000235189, AIFM1, AL139234.1, ENOX2, GPC4, HPRT1, SMIM10L2A,
FHL1, VGLL1, ZIC3, LDOC1, CD99L2, VMA21, AF274853.1, GABRQ, LOC124905237, ENSG00000232249, ZFP92, ATP2B3, DUSP9, ABCD1, BCAP31, PLXNB3, ENSG00000232725, IDH3G, SSR4, L1CAM-AS1, L1CAM, AVPR2, ARHGAP4, NAA10, RENBP,
HCFC1-AS1, IRAK1, MIR718, AC245140.3, GDI1, FAM50A, RN7SL697P, FAM3A, SPRY3, TMLHE, SRY, GYG2P1, ENSG00000226863, TMSB4Y, ENSG00000290853, EIF1AY, TTTY10

Transcription factor: SNAI2 (snail family transcriptional repressor 2)
